Organism: Candida albicans SC5314
Source: Candida Genome Database phenotype annotations

Genes whose perturbation gives this phenotype (1):
- ALO1 (D-arabinono-1,4-lactone oxidase): null, homozygous diploid, classical genetics, resumption of growth is delayed in the presence of cyanide, but no defect in log phase growth PMID:18282465

Phenotype: resistance to chemicals: decreased (cyanide)
Parent terms: is a resistance to chemicals: decreased
